Organism: Gallus gallus
Source: Gene Ontology annotations
Aspect: biological process
Evidence codes: IBA biological aspect of ancestor

Genes annotated directly (1):
- GPHN (gephyrin): involved in, IBA

GO term: glycine receptor clustering
The receptor clustering process in which glycine receptors are localized to distinct domains in the cell membrane.
Identifier: GO:0072579
Parent terms: is a neurotransmitter-gated ion channel clustering; part of postsynaptic membrane organization
